# wrinkly skin syndrome

Organism: Homo sapiens
Source: Harmonizome dataset OMIM Gene-Disease Associations
Set type: phenotype
Association: gene-phenotype associations by literature evidence for phenotype-causing gene mutations
Measurement: association by literature curation

Wrinkly skin syndrome (WSS) is characterized by wrinkling of the skin of the dorsum of the hands and feet, an increased number of palmar and plantar creases, wrinkled abdominal skin, multiple skeletal abnormalities (joint laxity and congenital hip dislocation), late closing of the anterior fontanel, microcephaly, pre- and postnatal growth retardation, developmental delay and facial dysmorphism (a broad nasal bridge, downslanting palpebral fissures and hypertelorism). (Orphanet Rare Disease Ontology, Orphanet_2834)

Genes (1):
ATP6V0A2

Link: http://www.omim.org/entry/278250
